Organism: Homo sapiens
Source: Harmonizome dataset GeneRIF Biological Term Annotations
Set type: biological term
Association: gene-biological term associations from literature-supported statements describing functions of genes
Measurement: association by literature curation

Genes (1025):
HSPA4, DSG4, GGCX, NOD2, KIF5A, KIR2DL1, C5, CDH1, CRYGD, SPRR3, TNFRSF1A, SPRR2G, WASHC5, PHF6, WHRN, IGSF1, GATA5, CLN3, MIR19B2, SLC2A9, OPN1LW, PSMB8, RDH5, TWIST1, SCN1B,
SERPINA1, SPG11, IL1RAPL1, DICER1, F9, MFRP, SLC29A2, FLCN, ITGA8, TENT5A, CHRNG, OSBPL10, EYA1, F12, COL9A1, RHO, ETS1, NDUFA11, NTRK1, TSPAN12, OTOA, RSPH9, BMP4, OTC, COQ2,
AAGAB, PHEX, CTLA4, DNAJC5, CYP4V2, PNP, DRD3, ARL6, LMX1B, KRT6A, EFHC1, CHRNA1, DLG3, SDHB, AGK, ARFGEF2, TSHR, UBE2V2, PYCARD, TMPRSS3, BTD, P2RX7, SFRP4, TWNK, IDH1,
FGG, PINK1, PSORS4, GCK, TNFRSF1B, TECTA, SOX10, SLC30A4, PYGM, MVK, SUFU, MET, G6PD, TGM1, ARSA, FBXW7, BRCA3, RLS4, MFSD8, CMTM3, CHRND, KLK4, COMT, POLN, BUB1B,
IL6, CMTM7, PSENEN, RET, GDF5, AMER1, FKRP, ST8SIA1, MYH7, TRPV4, ITGA2B, PLIN1, TFAP2A, EPM2A, CD28, PRPH2, METTL23, NHS, PROC, EXO1, SIL1, ATXN7, AMH, PSORS9, UBE2N,
TEK, SMARCB1, IL12B, TRAC, AQP2, MIR19B1, TGFBI, GABRG2, CCDC39, RP1L1, CRB2, SPRR2B, MKKS, DSPP, TG, ATL1, HYCC1, PKLR, BSND, RAB3GAP1, GATA6, SLC28A2, KLLN, CMTM5, NCOR1,
ADM, HNRNPA2B1, RPL11, KRT85, ARX, GSTM1, PDCD10, LOXHD1, TCOF1, NPHP3, ALPL, KRT9, DDHD2, FLVCR2, CHM, F2, DEFB1, CALCRL, DRD2, STK11, PABPN1, ENAM, XAF1, RPE65, PRNP,
PIK3R2, MEFV, IDDM9, DEPDC5, TRMU, FANCC, TAS2R16, COCH, RNASEL, PDE4D, AMELX, RAPSN, MAOA, MYOC, COL4A1, TBX22, MUTYH, ADAM33, BTK, KBTBD13, RAB27A, CPT1A, INVS, SNCA, SLC6A2,
STXBP2, ABCB6, CRTC1, PTPRC, NLRP3, PLS3, NLRP12, ABCB4, KRAS, KCNQ1, CCDC40, AIPL1, MAPT, DRD5, ZEB1, CYP7B1, SLITRK1, SLC28A1, GNRH1, CEP290, HLA-B, ATP2A2, TMIE, GLRA1, CMTM1,
BRCATA, PTCH1, BAX, GTF2I, DLL4, CD40, GCKR, CEBPA, SLC6A4, TTN, UBE3A, TGFBR1, SCN9A, LAMA2, RAD51D, HPSE2, GOSR2, PITX3, CIZ1, KMT2D, ATP13A2, SLC40A1, NCAM1, UROD, HAVCR2,
IKBKG, ROGDI, UNC13D, FREM2, HFE, DNM2, KRT14, MIR16-1, RPGR, BRIP1, DISP1, HTR1B, CHAT, SEPTIN9, FUS, TSG101, CUBN, ANGPT1, FAM20A, NEWENTRY, CTCFL, APP, DRD1, SCN2A, CACNA1A,
USF1, NPR2, PLEKHG5, SHH, CREB1, ASS1, PKHD1, PIK3CD, GNAS, JAK2, NDP, CDH3, RAC1, MT-ND5, OCA2, OPA3, PIK3CA, B3GALT6, MIR92A1, MATR3, SCN3A, CBLIF, COL4A5, FKTN, BRWD3,
CD200, FGF3, DYSF, PSMD9, OFD1, MC1R, HMGA2, F13A1, FH, NRP2, GPR143, BMPR1A, NPHS2, NOS1AP, SPRR2A, CRYAA, SDHD, CNGA3, ANGPT4, GRIP1, MBL2, ANK2, MYH9, RDH12, ALOX15,
GSDME, SH2D1A, VAPB, G6PC3, PRKCE, REEP2, NT5E, HBA2, FAAH, POMGNT2, KCNQ2, VRK1, MITF, SIX1, NHLRC1, SLC11A1, GJA1, FRAS1, EPCAM, NOG, IFITM5, SLCO2A1, MLH1, RASA1, LCE3B,
MIR17, ADAMTSL4, RAPGEF4, GFAP, ABCA4, CP, BMP2, MECP2, FOXE1, PRKAR1A, BBS10, PSEN2, MT-TE, SIX5, ADAMTS13, USH2A, NEXMIF, ACE, PGLYRP1, CC2D1A, RYR1, LCAT, GCNT2, ANO5, STX1A,
PPP1R1B, IMPDH1, EDN1, MLC1, PAX6, ITPR1, LRP2, DHODH, SP4, DYRK1B, FLG, CPS1, WDR36, EIF2AK3, CACNA1F, SCN1A, KRT12, IHH, FGFR3, MPC1, WFS1, LITAF, ADRB2, C4A, MYO6,
DGUOK, SLC6A19, HOXD13, BRAF, ABRAXAS1, PKP2, FZD4, NKX2-5, HLA-DRB1, GJC2, DHX9, NOS3, PRPS1, ENG, MFN2, VCAN, COL4A4, TK2, HK1, PACRG, BBS1, FANCA, TMC2, KRT3, TLR4,
MT-ND1, CSF3R, SLC1A1, SOD2, ATP7B, GJA3, MMP2, MPZ, GALK1, KRIT1, SH3TC2, L2HGDH, LDLR, NPM3, HMBS, AURKA, IGF1R, PARK7, GNRHR, MSX1, POFUT4, RNF180, SYNE4, CNGB3, KIT,
GCH1, F11, C3, SPINK1, CPB2, SDHC, PRPF31, KRT17, WNT10A, PNKD, RAMP2, WT1, MTTP, ANGPT2, HLA-A, SOD1, ACKR1, SRD5A2, PTPN11, SART3, F10, NPHP1, SCN5A, SELP, DIO2,
BRCA1, GALNT2, RP2, ACVR1, AMN, NR5A1, PTGDS, FREM1, SDHA, TTR, AIP, TCF7L2, ALOX12B, CLN6, PRSS1, CPLANE1, LIPH, LOX, RB1, MTHFR, EXT1, ROM1, RAB3GAP2, ZFYVE26, TARDBP,
CDK4, MPL, VLDLR, CELIAC2, TPO, PSEN1, GRIA1, USH1G, SMAD3, UBIAD1, DSG1, TERF2IP, CYP21A2, LRRK2, MTM1, PITPNM3, MT-ND6, OCRL, ROBO3, EDA, HSF1, ALMS1, HPRT1, HLA-DQA1, CXCL8,
CYP1A1, GH1, FLVCR1, PON1, MYBPC3, HLA-DQB1, CBS, PRF1, AVP, UBQLN2, ASPM, PTPRN, HTR2A, KRT5, HNF4A, AIF1, RDX, SSH1, RHOBTB2, EMD, PRSS56, SLC2A2, NEDD4L, ECM1, KIAA0319,
LRP5, NASP, PROM1, LEMD3, COL7A1, VHL, MEN1, MRAP, GJB1, CFI, RPL5, ACVR2A, KCNQ3, NALCN, PRRT2, SAFB, CTSD, ALDH1A3, NEUROD1, PDHB, LHFPL5, TOR1A, COQ8A, CHN1, NF1,
TNNI3, LMNB1, HOXA10, TRPC4AP, AP1S1, SMPX, RUNX2, ZNF630, CHRNA7, CYLD, NR4A2, ATP6V1B1, CMTM2, GP1BA, GNAL, CYP27B1, CHEK2, LPL, PIF1, TPH2, FLT4, HSPB1, WDR62, FGF1, PPOX,
STAR, CYP1B1, LPA, VSX1, TMPRSS6, TAAR6, TGFBR2, RAB18, TACR3, CSH1, ABCG5, MSH3, ACVRL1, CDC73, PHOX2B, PALB2, CHD5, SUMO4, FOXC2, MIR20A, SLC6A3, FMR1, KDM5C, CYP11B2, BARD1,
CYBA, CLCN1, CTNS, MT-TM, SLX4, STAT3, GBA1, UMOD, TSC1, CLCN7, NR2E3, SLC39A13, SLC12A3, GNAI3, ABCA3, CPOX, IQCB1, SGCE, USH1C, FOXC1, PRG4, CRTC2, PROS1, IMPG1, DNAJB6,
PNPLA6, HSF4, CASR, UIMC1, PDE6B, SLURP1, LIM2, PCDH15, C9orf72, LCA5, NQO1, DMD, SLC29A3, KIF21A, OSTM1, PNPLA1, KCNH2, SLC25A12, SLC2A10, ADAR, XPA, VEGFA, ALDH7A1, RS1, ABCC6,
EEF1A1, BAP1, HNF1A, SPAST, ARVCF, FCGR2A, AHR, MSH2, SLC37A4, VWF, LCE3C, SLEH1, ITGB3, HPGD, APOA5, FBP1, KCNA1, VPS13B, CSF1R, NPHP4, DRD4, COL1A2, PRKCA, HSPB2, PDE6A,
PLCD1, NCSTN, FGD4, DAOA, MIR34A, MATN3, CTSC, CDKN2A, CEBPB, SLC52A3, CFTR, ANLN, IDE, PIK3R1, GPX4, MYO15A, IL4R, CRX, ARSB, CRYGC, GJB3, HPS1, SPRR4, MIR15A, USB1,
RLBP1, CRYAB, ALDH2, EXT2, DTNBP1, PAX9, GRM6, LRRFIP2, SPRR1B, HNF1B, TAT, CMTM6, LMNA, POMGNT1, EYS, ESR1, PJVK, HSD17B1, IDS, CMTM8, TACSTD2, IRF6, ADA, GAN, NRG1,
ZMPSTE24, TYR, ADRA1A, SOX9, CACNB2, VCY, FOXP3, LTBP2, SDHAF2, BEST1, OPN1MW, PRKCG, DES, ESRRB, POMT1, ATP2C1, GJB2, GNE, STS, EPHA2, SNX10, AKT3, PRKDC, KLHL7, MNX1,
TNNT2, SACS, DMPK, VCX, NBN, GSN, RNF8, MT-TS1, GATA4, VCP, PIK3CG, DNAAF3, TGFB1, MDM2, XPC, ECA1, TMEM43, NYX, NPM2, IL2, RMRP, CST3, AGXT, SRD5A3, LAMB2,
ARMC5, GREM1, ATXN3, CTSK, RAD51C, HSPD1, SLC35D1, TMLHE, SYNE1, MSH6, BBS12, VPS35, BMPR1B, OGG1, NDRG1, DPYD, GUCY2D, SAFB2, APOE, GARS1, ELN, GPR17, TNF, COL4A3, CSAG2,
ATM, KIRREL1, ADH1B, TBX5, EIF2B5, CHRNA4, SLEB3, SPRR2E, THAP1, CYP17A1, TBP, CEBPD, CISD2, ATP1A2, RUNX1, TP53, MMP1, KCTD18, WAS, COL1A1, CDSN, SPRED1, CASQ2, HNRNPA1, MMP20,
ACTA2, LHX5, NOTCH3, LEPR, CRP, MICB, BBS2, BHLHA9, BSCL2, SLC29A1, IMPG2, ADRA2A, IL21, HSP90AA1, HOXB13, CLASP1, DNAH5, YWHAH, GLA, A2M, IL4, MYP12, CA4, COL2A1, GALC,
SPANXB1, F8, PDYN, FOXE3, CRPPA, NOTCH1, TULP1, SMOC1, CHST6, RAD50, CIITA, MYOT, SLC30A1, EPOR, SLC25A4, SERPINC1, ACTA1, HTR1A, LOC344967, TERT, TF, SPTA1, FOXL2, CSH2, SFTPC,
SLC39A1, MSTN, SLC26A4, GDAP1, RP1, SEC23B, ACADM, NT5C3A, RPGRIP1L, FGA, KCNJ2, CETP, AVPR2, MYO7A, OPRL1, TAS2R38, CTNNA3, GCM2, FBN1, FHL1, NAGS, PRKN, CRYBB2, PAX3, KARS1,
ABCD1, PMS2, CLSPN, ATP6V0A2, NLRP7, SACK1H, PLEKHG4, NR3C1, KCNJ11, SLC28A3, THRB, GRM7, GRN, BRCA2, KIF1A, PAH, GALNS, PMP22, INHBA, SPRR2F, DYX3, PROP1, ANTXR2, CRYBB3, HOXA1,
GJB4, CRYGS, DNAI1, NPHS1, ABCA12, TSC2, TMC1, ADRB3, FRMD7, APC, BACE1, MIR25, TERC, CCDC88A, SPRR2D, GP9, RGS6, LORICRIN, ANKH, ADAT3, PDCD1, SPATS2L, CMTM4, E2F1, IRF8,
SPTBN2, CLRN1, NEFL, LGI1, LPAR6, LIPG, CUL7, YARS1, CDH23, CERT1, OPA1, AVPR1A, FECH, ROR2, ALS2, PAX1, ISL1, MT-TT, MPV17, CRYBB1, ETFDH, BLM, POFUT3, MRE11, ADGRG1,
SLC33A1, SLC4A11, LMAN1, HBB, TMEM67, MEF2A, MKS1, SPRR1A, UTRN, MT-ATP6, SERPING1, PTPN22, HR, INS, TRB, OSMR, PAX2, GJA8, ADAMTSL2, VPS45, SAMD9, NFKB1, IL33, KCNQ4, ALAS2

Set: families
